Sacral dimple
Homo sapiens, Human Phenotype Ontology gene annotations

A cutaneous indentation resulting from tethering of the skin to underlying structures (bone) of the intergluteal cleft.

Identifier: HP:0000960
Synonyms: Pilonidal dimple; Spinal dimple
Parent terms: is a Sacrococcygeal pilonidal abnormality; is a Skin dimple

Genes with this phenotype in their diseases (127):
- SUGCT (succinyl-CoA:glutarate-CoA transferase): Glutaric acidemia type 3 (ORPHA:35706, occasional)
- TAF1 (TATA-box binding protein associated factor 1): intellectual developmental disorder, X-linked, syndromic 33 (OMIM:300966, 3/10)
- ZIC3 (Zic family zinc finger 3): VACTERL association, X-linked, with or without hydrocephalus (OMIM:314390, 1/1)
- NCF1 (neutrophil cytosolic factor 1): Williams syndrome (ORPHA:904, frequent)
- CPLX1 (complexin 1): Wolf-Hirschhorn syndrome (ORPHA:280, frequent); Wolf-Hirschhorn syndrome (OMIM:194190, occasional)
- BICD2 (BICD cargo adaptor 2): spinal muscular atrophy, lower extremity-predominant, 2b, prenatal onset, autosomal dominant (OMIM:618291, 1/2)
- FDXR (ferredoxin reductase): multiple mitochondrial dysfunctions syndrome 9B (OMIM:620887, 1/1)
- NSD2 (nuclear receptor binding SET domain protein 2): Rauch-Steindl syndrome (OMIM:619695, 1/1); Wolf-Hirschhorn syndrome (ORPHA:280, frequent); Wolf-Hirschhorn syndrome (OMIM:194190, occasional)
- DCHS1 (dachsous cadherin-related 1): van Maldergem syndrome 1 (OMIM:601390)
- SLC6A1 (solute carrier family 6 member 1): Proximal 3p25.3 microdeletion syndrome (ORPHA:435638, occasional)
- MASP1 (MBL associated serine protease 1): 3MC syndrome 1 (OMIM:257920)
- NELFA (negative elongation factor complex member A): Wolf-Hirschhorn syndrome (ORPHA:280, frequent)
- RFC2 (replication factor C subunit 2): Williams syndrome (ORPHA:904, frequent)
- TOP2B (DNA topoisomerase II beta): B-cell immunodeficiency, distal limb anomalies, and urogenital malformations (OMIM:609296, 1/1)
- CAMK2G (calcium/calmodulin dependent protein kinase II gamma): intellectual developmental disorder 59 (OMIM:618522, 1/1)
- SHANK3 (SH3 and multiple ankyrin repeat domains 3): Phelan-McDermid syndrome (OMIM:606232, frequent)
- NXN (nucleoredoxin): Autosomal recessive Robinow syndrome (ORPHA:1507, occasional)
- BRPF1 (bromodomain and PHD finger containing 1): Distal deletion 3p syndrome (ORPHA:1620, occasional)
- ASXL1 (ASXL transcriptional regulator 1): Bohring-Opitz syndrome (OMIM:605039, 3/7)
- KDM6B (lysine demethylase 6B): neurodevelopmental disorder with coarse facies and mild distal skeletal abnormalities (OMIM:618505, 1/1)
- TM2D3 (TM2 domain containing 3): neurocardiorenal malformation syndrome (OMIM:621379, 1/1)
- RNU5B-1 (RNA, U5B small nuclear 1): neurodevelopmental disorder with seizures and joint laxity (OMIM:621302, 1/1)
- GTF2IRD1 (GTF2I repeat domain containing 1): Williams syndrome (ORPHA:904, frequent)
- POLA1 (DNA polymerase alpha 1, catalytic subunit): X-linked intellectual disability, van Esch type (OMIM:301030, 2/9)
- HOXA13 (homeobox A13): Hand-foot-genital syndrome (ORPHA:2438, occasional)
- MED16 (mediator complex subunit 16): Guillouet-Gordon syndrome (OMIM:621220, 2/2)
- NDUFB11 (NADH:ubiquinone oxidoreductase subunit B11): Microphthalmia with linear skin defects syndrome (ORPHA:2556, occasional)
- PAFAH1B1 (platelet activating factor acetylhydrolase 1b regulatory subunit 1): Miller-Dieker syndrome (ORPHA:531, occasional)
- SMAD4 (SMAD family member 4): Myhre syndrome (OMIM:139210, 1/11)
- TMCO1 (transmembrane and coiled-coil domains 1): craniofacial dysmorphism, skeletal anomalies, and impaired intellectual development 1 (OMIM:213980)
- BAZ1B (bromodomain adjacent to zinc finger domain 1B): Williams syndrome (ORPHA:904, frequent)
- LRRC7 (leucine rich repeat containing 7): autosomal dominant intellectual developmental disorder 77 (OMIM:621415, 1/1)
- LETM1 (leucine zipper and EF-hand containing transmembrane protein 1): Wolf-Hirschhorn syndrome (ORPHA:280, frequent); Wolf-Hirschhorn syndrome (OMIM:194190, occasional)
- HNRNPK (heterogeneous nuclear ribonucleoprotein K): Au-Kline syndrome (OMIM:616580, 2/2)
- PIGG (phosphatidylinositol glycan anchor biosynthesis class G (EMM blood group)): Wolf-Hirschhorn syndrome (ORPHA:280, frequent)
- FAT4 (FAT atypical cadherin 4): van Maldergem syndrome 2 (OMIM:615546, 1/1)
- AFF3 (ALF transcription elongation factor 3): KINSSHIP syndrome (OMIM:619297, 4/18)
- DHPS (deoxyhypusine synthase): neurodevelopmental disorder with seizures and speech and walking impairment (OMIM:618480, 2/5)
- CTCF (CCCTC-binding factor): CTCF-related neurodevelopmental disorder (ORPHA:363611, occasional); CTCF-related neurodevelopmental disorder (OMIM:615502, 1/4)
- DVL1 (dishevelled segment polarity protein 1): autosomal dominant Robinow syndrome 2 (OMIM:616331, 2/8); Autosomal dominant Robinow syndrome (ORPHA:3107, occasional); autosomal dominant Robinow syndrome 1 (OMIM:180700, 3/6)
- LIMK1 (LIM domain kinase 1): Williams syndrome (ORPHA:904, frequent)
- STX1A (syntaxin 1A): Williams syndrome (ORPHA:904, frequent)
- SMOC1 (SPARC related modular calcium binding 1): microphthalmia with limb anomalies (OMIM:206920, 1/4)
- TCF4 (transcription factor 4): Pitt-Hopkins syndrome (OMIM:610954, 1/6)
- HIVEP2 (HIVEP zinc finger 2): intellectual developmental disorder, autosomal dominant 43 (OMIM:616977, 1/6)
- KANSL1 (KAT8 regulatory NSL complex subunit 1): Koolen-de Vries syndrome (OMIM:610443)
- SLC6A11 (solute carrier family 6 member 11): Proximal 3p25.3 microdeletion syndrome (ORPHA:435638, occasional)
- ELN (elastin): Williams syndrome (ORPHA:904, frequent)
- ODC1 (ornithine decarboxylase 1): Global developmental delay-alopecia-macrocephaly-facial dysmorphism-structural brain anomalies syndrome (ORPHA:544488, occasional)
- PRMT7 (protein arginine methyltransferase 7): short stature-brachydactyly-obesity-global developmental delay syndrome (OMIM:617157, 1/1)
- ANK1 (ankyrin 1): 8p11.2 deletion syndrome (ORPHA:251066, occasional)
- MED12 (mediator complex subunit 12): FG syndrome type 1 (ORPHA:93932, occasional); FG syndrome 1 (OMIM:305450)
- KCNK9 (potassium two pore domain channel subfamily K member 9): Birk-Barel syndrome (ORPHA:166108, frequent); Birk-Barel syndrome (OMIM:612292, 1/4)
- DEAF1 (DEAF1 transcription factor): intellectual disability, autosomal dominant 24 (OMIM:615828, 2/4)
- GTF2IRD2 (GTF2I repeat domain containing 2): Williams syndrome (ORPHA:904, frequent)
- TBXT (T-box transcription factor T): neural tube defects, susceptibility to (OMIM:182940)
- ARID1B (AT-rich interaction domain 1B): Coffin-Siris syndrome 1 (OMIM:135900, 1/9)
- DONSON (DNA replication fork stabilization factor DONSON): Meier-Gorlin syndrome 10 (OMIM:621528, 1/1)
- NCAPG2 (non-SMC condensin II complex subunit G2): Khan-Khan-Katsanis syndrome (OMIM:618460, 2/2)
- FGFRL1 (fibroblast growth factor receptor like 1): Wolf-Hirschhorn syndrome (OMIM:194190, occasional)
- LIFR (LIF receptor subunit alpha): Stüve-Wiedemann syndrome (ORPHA:3206, occasional)
- WNT5A (Wnt family member 5A): Autosomal dominant Robinow syndrome (ORPHA:3107, occasional); autosomal dominant Robinow syndrome 1 (OMIM:180700, 3/6)
- KIF15 (kinesin family member 15): 21q22.11q22.12 microdeletion syndrome (ORPHA:261323, occasional)
- SETD5 (SET domain containing 5): intellectual disability-facial dysmorphism syndrome due to SETD5 haploinsufficiency (OMIM:615761, 2/7); Distal deletion 3p syndrome (ORPHA:1620, occasional)
- BUD23 (BUD23 rRNA methyltransferase and ribosome maturation factor): Williams syndrome (ORPHA:904, frequent)
- CTBP1 (C-terminal binding protein 1): Wolf-Hirschhorn syndrome (ORPHA:280, frequent); Wolf-Hirschhorn syndrome (OMIM:194190, occasional)
- KMT2D (lysine methyltransferase 2D): Kabuki syndrome 1 (OMIM:147920, 6/12)
- DNAJC30 (DnaJ heat shock protein family (Hsp40) member C30): Williams syndrome (ORPHA:904, frequent)
- DICER1 (dicer 1, ribonuclease III): global developmental delay - lung cysts - overgrowth - Wilms tumor syndrome (OMIM:618272, 1/2)
- EXTL3 (exostosin like glycosyltransferase 3): Skeletal dysplasia-T-cell immunodeficiency-developmental delay syndrome (ORPHA:508533, occasional); immunoskeletal dysplasia with neurodevelopmental abnormalities (OMIM:617425, 1/1)
- SPOP (speckle type BTB/POZ protein): neurodevelopmental disorder with microcephaly and dysmorphic facies (OMIM:618828, 1/2)
- RPL10 (ribosomal protein L10): X-linked intellectual disability-cerebellar hypoplasia-spondylo-epiphyseal dysplasia syndrome (ORPHA:459070, occasional)
- FANCF (FA complementation group F): Fanconi anemia complementation group F (OMIM:603467, 1/3)
- CAPN15 (calpain 15): oculogastrointestinal-neurodevelopmental syndrome (OMIM:619318, 1/5)
- PTBP1 (polypyrimidine tract binding protein 1): STAD syndrome (OMIM:621495, 1/1)
- AEBP1 (AE binding protein 1): Classical-like Ehlers-Danlos syndrome type 2 (ORPHA:536532, occasional)
- BAP1 (BRCA1 associated deubiquitinase 1): Kury-Isidor syndrome (OMIM:619762, 1/11)
- FUZ (fuzzy planar cell polarity protein): neural tube defects, susceptibility to (OMIM:182940)
- ROR2 (ROR family WNT receptor 2): Autosomal recessive Robinow syndrome (ORPHA:1507, occasional); autosomal recessive Robinow syndrome (OMIM:268310, 1/19)
- CD96 (CD96 molecule): C syndrome (ORPHA:1308, frequent)
- PSMD12 (proteasome 26S subunit, non-ATPase 12): Stankiewicz-Isidor syndrome (OMIM:617516, 1/3)
- VANGL2 (VANGL planar cell polarity protein 2): neural tube defects, susceptibility to (OMIM:182940)
- NADSYN1 (NAD synthetase 1): vertebral, cardiac, renal, and limb defects syndrome 3 (OMIM:618845, 2/5)
- MAN2C1 (mannosidase alpha class 2C member 1): congenital disorder of deglycosylation 2 (OMIM:619775, 1/5)
- WHCR (Wolf-Hirschhorn syndrome): Wolf-Hirschhorn syndrome (OMIM:194190, occasional)
- TMEM270 (transmembrane protein 270): Williams syndrome (ORPHA:904, frequent)
- GTF2I (general transcription factor IIi): Williams syndrome (ORPHA:904, frequent)
- VPS37D (VPS37D subunit of ESCRT-I): Williams syndrome (ORPHA:904, frequent)
- EBP (EBP cholestenol delta-isomerase): MEND syndrome (ORPHA:401973, frequent); MEND syndrome (OMIM:300960, 1/1)
- VANGL1 (VANGL planar cell polarity protein 1): neural tube defects, susceptibility to (OMIM:182940)
- TBL2 (transducin beta like 2): Williams syndrome (ORPHA:904, frequent)
- HIC1 (HIC ZBTB transcriptional repressor 1): Miller-Dieker syndrome (ORPHA:531, occasional)
- METTL27 (methyltransferase like 27): Williams syndrome (ORPHA:904, frequent)
- TBX4 (T-box transcription factor 4): 17q23.1q23.2 microdeletion syndrome (ORPHA:261279, occasional)
- B3GLCT (beta 3-glucosyltransferase): Peters plus syndrome (ORPHA:709, occasional)
- H4C5 (H4 clustered histone 5): Tessadori-Van Haaften neurodevelopmental syndrome 3 (OMIM:619950, 1/17)
- PRR12 (proline rich 12): neuroocular syndrome 1 (OMIM:619539, 1/3)
- DYRK1A (dual specificity tyrosine phosphorylation regulated kinase 1A): DYRK1A-related intellectual disability syndrome due to 21q22.13q22.2 microdeletion (ORPHA:268261, very rare); DYRK1A-related intellectual disability syndrome (OMIM:614104, 1/1)
- FKBP6 (FKBP prolyl isomerase family member 6 (inactive)): Williams syndrome (ORPHA:904, frequent)
- USP9X (ubiquitin specific peptidase 9 X-linked): X-linked female restricted facial dysmorphism-short stature-choanal atresia-intellectual disability (ORPHA:480880, occasional); intellectual developmental disorder, X-linked 99, syndromic, female-restricted (OMIM:300968, 5/17)
- SCARF2 (scavenger receptor class F member 2): van den Ende-Gupta syndrome (OMIM:600920, 1/4)
- COX7B (cytochrome c oxidase subunit 7B): Microphthalmia with linear skin defects syndrome (ORPHA:2556, occasional)
- MSL2 (MSL complex subunit 2): Karayol-Borroto-Haghshenas neurodevelopmental syndrome (OMIM:620985, 1/25)
- B9D2 (B9 domain containing 2): Meckel syndrome, type 10 (OMIM:614175)
- ERI1 (exoribonuclease 1): Hoxha-Aliu syndrome (OMIM:620662, 1/1)
- WLS (Wnt ligand secretion mediator): Zaki syndrome (OMIM:619648, 1/9)
- YWHAE (tyrosine 3-monooxygenase/tryptophan 5-monooxygenase activation protein epsilon): Miller-Dieker syndrome (ORPHA:531, occasional)
- KMT2A (lysine methyltransferase 2A): Wiedemann-Steiner syndrome (OMIM:605130, 6/10); Wiedemann-Steiner syndrome (ORPHA:319182, occasional)
- RAB23 (RAB23, member RAS oncogene family): RAB23-related Carpenter syndrome (OMIM:201000)
- GNB2 (G protein subunit beta 2): neurodevelopmental disorder with hypotonia and dysmorphic facies (OMIM:619503, 1/12)
- COLEC10 (collectin subfamily member 10): 3MC syndrome 3 (OMIM:248340, 3/7)
- DVL3 (dishevelled segment polarity protein 3): Autosomal dominant Robinow syndrome (ORPHA:3107, occasional); autosomal dominant Robinow syndrome 3 (OMIM:616894, 1/4)
- FZD2 (frizzled class receptor 2): Autosomal dominant Robinow syndrome (ORPHA:3107, occasional)
- HCCS (holocytochrome c synthase): Microphthalmia with linear skin defects syndrome (ORPHA:2556, occasional)
- ZNF699 (zinc finger protein 699): DEGCAGS syndrome (OMIM:619488, 1/13)
- TBX5 (T-box transcription factor 5): Holt-Oram syndrome (OMIM:142900, 1/1)
- KDM6A (lysine demethylase 6A): Kabuki syndrome 1 (OMIM:147920, 6/12)
- FRYL (FRY like transcription coactivator): Pan-Chung-Bellen syndrome (OMIM:621049, 1/14)
- OTUD6B (OTU deubiquitinase 6B): intellectual developmental disorder with dysmorphic facies, seizures, and distal limb anomalies (OMIM:617452, 2/12); Early-onset seizures-distal limb anomalies-facial dysmorphism-global developmental delay syndrome (ORPHA:505237, frequent)
- SMG9 (SMG9 nonsense mediated mRNA decay factor): NEURODEVELOPMENTAL DISORDER WITH INTENTION TREMOR, PYRAMIDAL SIGNS, DYSPRAXIA, AND OCULAR ANOMALIES (OMIM:619995, 1/5)
- DHCR7 (7-dehydrocholesterol reductase): Smith-Lemli-Opitz syndrome (OMIM:270400, 1/1)
- CDK10 (cyclin dependent kinase 10): Al Kaissi syndrome (OMIM:617694, 5/9)
- RMRP (RNA component of mitochondrial RNA processing endoribonuclease): Cartilage-hair hypoplasia (ORPHA:175, occasional)
- EIF4H (eukaryotic translation initiation factor 4H): Williams syndrome (ORPHA:904, frequent)
- CLIP2 (CAP-Gly domain containing linker protein 2): Williams syndrome (ORPHA:904, frequent)
- SMC5 (structural maintenance of chromosomes 5): Atelis syndrome 2 (OMIM:620185, 1/4)
- CAPRIN1 (cell cycle associated protein 1): neurodevelopmental disorder with language impairment, autism, and attention deficit-hyperactivity disorder (OMIM:620782, 1/12)
